# High weight

Organism: Homo sapiens
Source: DisGeNET, all sources
Class: Sign or Symptom

Score below 0.1, mostly text-mined (12):
- BRAF (B-Raf proto-oncogene, serine/threonine kinase)
- CSF3 (colony stimulating factor 3)
- DMD (dystrophin)
- DPP4 (dipeptidyl peptidase 4)
- FOLH1 (folate hydrolase 1)
- EPCAM (epithelial cell adhesion molecule)
- PAEP (progestagen associated endometrial protein)
- PLOD2 (procollagen-lysine,2-oxoglutarate 5-dioxygenase 2)
- PTH (parathyroid hormone)
- STAT3 (signal transducer and activator of transcription 3)
- BEST1 (bestrophin 1)
- RPS19BP1 (ribosomal protein S19 binding protein 1)

UMLS: C0948775
